Organism: Drosophila melanogaster
Source: Alliance of Genome Resources disease annotations
Evidence codes: IEA electronic annotation

Associated genes (1):
- CG11593 (uncharacterized protein): implicated via orthology, IEA based on ATCAY (Hsa), Atcay (Mmu)

Disease: Cayman type cerebellar ataxia
An autosomal recessive cerebellar ataxia characterized by marked autosomal recessive inheritance, psychomotor retardation, cerebellar dysfunction including nystagmus, intention tremor, dysarthria, and wide-based ataxic gait, hypotonia and the absence of retinal abnormalities that has material basis in mutation in the ATCAY gene on chromosome 19p13.3.
Identifier: DOID:0060694
Synonyms: ATCAY; ATCAY-RELATED CONDITION; Cayman ataxia; Cayman cerebellar ataxia
Parent terms: is a autosomal recessive cerebellar ataxia
